# GW297361X

Organism: Homo sapiens
Source: DSigDB
Evidence: kinase inhibitor profiling, GSK panel

Targets (7):
- CDK2 (cyclin dependent kinase 2): 5.6% of control activity at 1uM
- CDK3 (cyclin dependent kinase 3): 5.26% of control activity at 1uM
- FLT4 (fms related receptor tyrosine kinase 4): 6.88% of control activity at 1uM
- KIT (KIT proto-oncogene, receptor tyrosine kinase): 9.97% of control activity at 1uM
- MELK (maternal embryonic leucine zipper kinase): 10.53% of control activity at 1uM
- PDGFRA (platelet derived growth factor receptor alpha): 13.13% of control activity at 1uM; 8.46% of control activity at 1uM; 9.14% of control activity at 1uM
- PDGFRB (platelet derived growth factor receptor beta): 13.24% of control activity at 1uM
